Compound: PD217528
Species: Homo sapiens
Database: Probes & Drugs

Targets (6):
- HTR2C (5-hydroxytryptamine receptor 2C): cellular pActivity 6.64
- HTR2A (5-hydroxytryptamine receptor 2A): cellular pActivity 6.64
- DRD3 (dopamine receptor D3): cellular pActivity 6.2
- DRD2 (dopamine receptor D2): cellular pActivity 7.0
- HTR1A (5-hydroxytryptamine receptor 1A): cellular pActivity 6.76
- HTR2B (5-hydroxytryptamine receptor 2B): cellular pActivity 6.64
